Organism: Rattus norvegicus
Source: Gene Ontology annotations
Aspect: biological process
Evidence codes: IEA electronic annotation; IEP expression pattern; IMP mutant phenotype; ISO sequence orthology; ISS sequence or structural similarity

Genes annotated directly (23):
- Myrf (myelin regulatory factor): involved in, ISO
- Lyn (LYN proto-oncogene, Src family tyrosine kinase): involved in, IEP PMID:15504915
- Sox10 (SRY-box transcription factor 10): involved in, ISS; IEA; ISO
- Tppp (tubulin polymerization promoting protein): involved in, ISS; IEA; ISO
- Olig1: involved in, IEA; ISO
- Sox11 (SRY-box transcription factor 11): involved in, IEP PMID:9632656
- Eif2b5 (eukaryotic translation initiation factor 2B subunit epsilon): involved in, ISS; IEA; ISO
- Gsn (gelsolin): involved in, IEP PMID:7817780
- Mecp2 (methyl CpG binding protein 2): involved in, IEP PMID:26140854
- Cers6 (ceramide synthase 6): involved in, IEP PMID:21148554
- Hdac11 (histone deacetylase 11): involved in, IMP PMID:18627006
- Lpar1 (lysophosphatidic acid receptor 1): involved in, IEP PMID:11948806
- Tgfb1 (transforming growth factor, beta 1): involved in, IEA; ISO
- Hdac10 (histone deacetylase 10): involved in, IEP PMID:18627006
- Cd9 (CD9 molecule): involved in, IEP PMID:12420314
- Met (MET proto-oncogene, receptor tyrosine kinase): involved in, IEP PMID:17382307
- Cers5 (ceramide synthase 5): involved in, IEP PMID:21148554
- Gstp1 (glutathione S-transferase pi 1): involved in, IEP PMID:17681700
- Nsun5 (NOP2/Sun RNA methyltransferase 5): involved in, ISO
- Kcnq3 (potassium voltage-gated channel subfamily Q member 3): involved in, IEP PMID:21750731
- Hes5 (hes family bHLH transcription factor 5): acts upstream of or within, ISO | involved in, ISS
- Robo1 (roundabout guidance receptor 1): involved in, IEP PMID:22433866
- Smarca4 (SWI/SNF related BAF chromatin remodeling complex subunit ATPase 4): involved in, IMP PMID:23332759

Genes annotated directly: acts upstream of or within, ISO (10):
Tcf7l2 Wasf3 Med12 Id2 Shh Ascl1 Nkx2-2 Zfp488 Fgfr3 Kcnj10

Genes annotated directly: involved in, ISS; ISO (4):
Eif2b1, Eif2b2, Eif2b3, Eif2b4

Further genes annotated to more specific terms (28):
- Mag (myelin-associated glycoprotein)
- Pten (phosphatase and tensin homolog)
- Ncstn (nicastrin)
- Cntn1 (contactin 1)
- Cadm4 (cell adhesion molecule 4)
- Cfh (complement factor H)
- B4galt5 (beta-1,4-galactosyltransferase 5)
- Cntn2 (contactin 2)
- Ccdc39 (coiled-coil domain 39 molecular ruler complex subunit)
- Gpm6b (glycoprotein m6b)
- Mobp
- Ercc2 (ERCC excision repair 2, TFIIH core complex helicase subunit)
- Id4 (inhibitor of DNA binding 4)
- Plp1 (proteolipid protein 1)
- Tenm4 (teneurin transmembrane protein 4)
- Nkx6-2 (NK6 homeobox 2)
- Aspa (aspartoacylase)
- Mios
- Cntnap1 (contactin associated protein 1)
- Cntnap2 (contactin associated protein 2)
- Enpp1 (ectonucleotide pyrophosphatase/phosphodiesterase 1)
- Ulk4 (unc-51 like kinase 4)
- Fa2h (fatty acid 2-hydroxylase)
- Ckap5 (cytoskeleton associated protein 5)
- Clu (clusterin)
- B4galt6 (beta-1,4-galactosyltransferase 6)
- Abca2 (ATP binding cassette subfamily A member 2)
- Tlr2 (toll-like receptor 2)

GO term: oligodendrocyte development
The process aimed at the progression of an oligodendrocyte over time, from initial commitment of the cell to a specific fate, to the fully functional differentiated cell. An oligodendrocyte is a type of glial cell involved in myelinating the axons in the central nervous system.
Identifier: GO:0014003
Synonyms: oligodendrocyte cell development
Parent terms: is a glial cell development; part of oligodendrocyte differentiation
Child terms with annotated genes: central nervous system myelination (33)
